microRNA set: CMPK2
Species: Homo sapiens
Database: miEAA, miRTarBase mature

microRNAs (1):
- hsa-miR-192-5p
